# bZIP48 binding targets

Organism: Arabidopsis thaliana
Source: Plant Cistrome DAP-seq (O'Malley et al. 2016)
Assay: DAP-seq on PCR-amplified, unmethylated leaf genomic DNA
Peaks: 4229
Target rule: peak summit from 1,000 bp upstream to 200 bp downstream of the gene start

Genes with a peak near their start (2065):
A/N-InvA, A/N-InvB, A/N-InvC, AAE17, AAP7, ABA1, ABA3, ABCB21, ABCB27, ABCB28, ABCB3, ABCC13, ABCC5, ABCF1, ABCF2, ABCF5, ABCG1, ABCG25, ABCG34, ABCI19, ABCI21, ABF3, ABI2, ABI5, ABIL1,
ACA8, ACC2, ACD2, ACHT5, ACR1, ACR6, ACR7, ACR8, ACR9, ACX2, ACYB-2, ADH1, ADK, AE7, AFP2, AFP3, AGL21, AGL41, AGL91, AGO1, AGP2, AGT2, AGT3, AGY1, AHL18,
AIR12, AK-HSDH I, AK-HSDH II, AK3, ALB3, ALDH2C4, ALDH3I1, ALDH5F1, ALG3, ALIS5, ALP, ALPHA-VPE, AMT1;2, AMY3, ANNAT1, ANT1, ANTR2, APK2B, APPR6, APR2, APS1, AQI, ARA12, ARF19, ARL,
ARO2, ARP8, ASG1, ASG3, ASG4, ASIL2, ASML2, ASN1, ASP3, ASPGB1, AT-HSFA7B, AT1G01225, AT1G01240, AT1G01490, AT1G01830, AT1G01840, AT1G02074, AT1G02660, AT1G02670, AT1G02700, AT1G02816, AT1G03040, AT1G03050, AT1G03260, AT1G03270,
AT1G03440, AT1G03520, AT1G03810, AT1G04420, AT1G04500, AT1G04501, AT1G05340, AT1G05805, AT1G06000, AT1G06010, AT1G07030, AT1G07590, AT1G07820, AT1G07830, AT1G07870, AT1G08170, AT1G08890, AT1G09460, AT1G09520, AT1G10020, AT1G10090, AT1G10350, AT1G11230, AT1G11380, AT1G11480,
AT1G11880, AT1G11960, AT1G11970, AT1G12070, AT1G12120, AT1G12130, AT1G12423, AT1G12451, AT1G12570, AT1G12600, AT1G13640, AT1G13820, AT1G14010, AT1G14020, AT1G14205, AT1G14345, AT1G14490, AT1G15045, AT1G15140, AT1G15150, AT1G15175, AT1G15180, AT1G15290, AT1G15320, AT1G15330,
AT1G15800, AT1G15810, AT1G15830, AT1G16290, AT1G16500, AT1G16740, AT1G16790, AT1G17615, AT1G17630, AT1G18090, AT1G18270, AT1G18310, AT1G18320, AT1G18360, AT1G18460, AT1G18610, AT1G18740, AT1G18770, AT1G18773, AT1G19000, AT1G19140, AT1G19310, AT1G19320, AT1G19330, AT1G19394,
AT1G19396, AT1G19490, AT1G19530, AT1G19660, AT1G19680, AT1G19840, AT1G19880, AT1G20170, AT1G20180, AT1G20225, AT1G20230, AT1G20890, AT1G20940, AT1G20970, AT1G21326, AT1G21440, AT1G21510, AT1G21670, AT1G21680, AT1G21770, AT1G21790, AT1G21975, AT1G22110, AT1G22600, AT1G22750,
AT1G22767, AT1G23040, AT1G23070, AT1G23440, AT1G23710, AT1G24530, AT1G24580, AT1G25300, AT1G25400, AT1G25422, AT1G25550, AT1G26270, AT1G26665, AT1G26790, AT1G27000, AT1G27150, AT1G27330, AT1G27420, AT1G27470, AT1G27480, AT1G27670, AT1G27990, AT1G28395, AT1G28530, AT1G28540,
AT1G28640, AT1G28680, AT1G28820, AT1G28830, AT1G29310, AT1G29560, AT1G29870, AT1G30630, AT1G30640, AT1G30690, AT1G31150, AT1G31270, AT1G32160, AT1G32410, AT1G32460, AT1G33102, AT1G33590, AT1G33600, AT1G33610, AT1G33612, AT1G34040, AT1G34340, AT1G34420, AT1G42480, AT1G44000,
AT1G47395, AT1G47400, AT1G47970, AT1G47980, AT1G48095, AT1G48953, AT1G48960, AT1G49460, AT1G49680, AT1G49870, AT1G50450, AT1G50732, AT1G50920, AT1G51355, AT1G51400, AT1G51560, AT1G52050, AT1G52220, AT1G52325, AT1G52590, AT1G52600, AT1G52615, AT1G52618, AT1G52680, AT1G52990,
AT1G53025, AT1G53163, AT1G53340, AT1G53400, AT1G53560, AT1G53600, AT1G53620, AT1G53935, AT1G53950, AT1G54200, AT1G54310, AT1G55265, AT1G55365, AT1G55440, AT1G56220, AT1G56710, AT1G57540, AT1G58265, AT1G59950, AT1G60380, AT1G61240, AT1G61370, AT1G61970, AT1G62181, AT1G62305,
AT1G62370, AT1G62420, AT1G63290, AT1G63860, AT1G63880, AT1G64050, AT1G64065, AT1G64120, AT1G64130, AT1G64470, AT1G64580, AT1G66890, AT1G67360, AT1G67365, AT1G67410, AT1G67480, AT1G67700, AT1G67785, AT1G67792, AT1G67856, AT1G67900, AT1G68300, AT1G68440, AT1G68650, AT1G69570,
AT1G69800, AT1G69890, AT1G70420, AT1G70480, AT1G70650, AT1G70780, AT1G70782, AT1G70949, AT1G70950, AT1G71350, AT1G71840, AT1G72020, AT1G72030, AT1G72100, AT1G72190, AT1G72510, AT1G72820, AT1G73020, AT1G73120, AT1G73130, AT1G73170, AT1G73390, AT1G73875, AT1G73885, AT1G73920,
AT1G73980, AT1G74370, AT1G74448, AT1G74450, AT1G74730, AT1G74770, AT1G74780, AT1G74840, AT1G75090, AT1G75170, AT1G75490, AT1G75590, AT1G75620, AT1G75730, AT1G75740, AT1G75760, AT1G75770, AT1G75800, AT1G76020, AT1G76290, AT1G76600, AT1G77220, AT1G77370, AT1G77770, AT1G77810,
AT1G78020, AT1G78070, AT1G78140, AT1G78150, AT1G78230, AT1G78250, AT1G78910, AT1G78995, AT1G79160, AT1G79420, AT1G79630, AT1G80530, AT1G80550, AT1G80555, AT1G80850, AT2G01023, AT2G01080, AT2G01422, AT2G01554, AT2G01580, AT2G01900, AT2G02620, AT2G03740, AT2G04190, AT2G04845,
AT2G04850, AT2G05430, AT2G05642, AT2G06908, AT2G07200, AT2G08986, AT2G13450, AT2G13510, AT2G13720, AT2G14710, AT2G15320, AT2G15555, AT2G15695, AT2G17590, AT2G17680, AT2G17850, AT2G17880, AT2G17920, AT2G17960, AT2G18240, AT2G18340, AT2G18540, AT2G18876, AT2G19210, AT2G19410,
AT2G20250, AT2G20670, AT2G21030, AT2G21040, AT2G21300, AT2G21720, AT2G21780, AT2G21960, AT2G22080, AT2G22145, AT2G22241, AT2G22880, AT2G23171, AT2G23400, AT2G23790, AT2G24020, AT2G24130, AT2G24440, AT2G24550, AT2G25430, AT2G25460, AT2G26380, AT2G27330, AT2G27340, AT2G27480,
AT2G27940, AT2G28200, AT2G28390, AT2G28720, AT2G28730, AT2G28940, AT2G28990, AT2G29070, AT2G29628, AT2G29770, AT2G30100, AT2G30600, AT2G30810, AT2G30820, AT2G31271, AT2G31790, AT2G31800, AT2G31810, AT2G31850, AT2G32020, AT2G32220, AT2G32315, AT2G32320, AT2G33180, AT2G33350,
AT2G33630, AT2G33640, AT2G34450, AT2G34460, AT2G34620, AT2G34740, AT2G35795, AT2G35880, AT2G36030, AT2G36140, AT2G36145, AT2G36200, AT2G36571, AT2G36580, AT2G36630, AT2G36632, AT2G36670, AT2G37190, AT2G37195, AT2G37240, AT2G37290, AT2G37470, AT2G37478, AT2G37480, AT2G37660,
AT2G37880, AT2G38465, AT2G38740, AT2G38820, AT2G38905, AT2G39170, AT2G39280, AT2G39320, AT2G39865, AT2G39870, AT2G39950, AT2G39980, AT2G40310, AT2G40350, AT2G40400, AT2G40420, AT2G40480, AT2G40600, AT2G40860, AT2G41190, AT2G41312, AT2G41710, AT2G41790, AT2G41870, AT2G42220,
AT2G42560, AT2G42750, AT2G42910, AT2G42950, AT2G43018, AT2G43120, AT2G43240, AT2G43390, AT2G43480, AT2G43540, AT2G43550, AT2G44230, AT2G44304, AT2G45590, AT2G45610, AT2G45630, AT2G45720, AT2G45730, AT2G45820, AT2G45840, AT2G45910, AT2G46290, AT2G46300, AT2G46520, AT2G46630,
AT2G46787, AT2G46850, AT2G47390, AT2G47640, AT2G47660, AT2G47710, AT2G47720, AT2G47740, AT2G47780, AT2G48030, AT3G01060, AT3G01570, AT3G01572, AT3G01850, AT3G01860, AT3G02030, AT3G02315, AT3G02320, AT3G02330, AT3G02335, AT3G02340, AT3G02390, AT3G02400, AT3G02420, AT3G02430,
AT3G02960, AT3G03180, AT3G03440, AT3G03620, AT3G03680, AT3G03790, AT3G04820, AT3G04830, AT3G05193, AT3G05260, AT3G05280, AT3G05425, AT3G05430, AT3G05460, AT3G05600, AT3G06570, AT3G06590, AT3G06670, AT3G06750, AT3G06780, AT3G06840, AT3G06868, AT3G07150, AT3G07250, AT3G07260,
AT3G07470, AT3G07480, AT3G08650, AT3G08780, AT3G08790, AT3G08890, AT3G09140, AT3G09470, AT3G09480, AT3G09490, AT3G09540, AT3G09550, AT3G09690, AT3G09870, AT3G10415, AT3G10510, AT3G10595, AT3G10750, AT3G11100, AT3G11395, AT3G11415, AT3G11560, AT3G11770, AT3G11780, AT3G11800,
AT3G12210, AT3G12320, AT3G12502, AT3G12590, AT3G12870, AT3G13040, AT3G13180, AT3G13223, AT3G13224, AT3G13310, AT3G13510, AT3G13525, AT3G13670, AT3G13980, AT3G14067, AT3G14140, AT3G14160, AT3G14330, AT3G14340, AT3G14595, AT3G14870, AT3G14910, AT3G15180, AT3G15250, AT3G15251,
AT3G15280, AT3G15290, AT3G15357, AT3G15440, AT3G15450, AT3G15520, AT3G15548, AT3G15550, AT3G15940, AT3G16117, AT3G16120, AT3G16175, AT3G16990, AT3G17250, AT3G17500, AT3G17520, AT3G17530, AT3G18170, AT3G18350, AT3G18360, AT3G18362, AT3G18420, AT3G18950, AT3G19035, AT3G19085,
AT3G20015, AT3G20170, AT3G20340, AT3G21320, AT3G21600, AT3G21610, AT3G21781, AT3G22053, AT3G22090, AT3G22100, AT3G22440, AT3G22670, AT3G22968, AT3G22970, AT3G23060, AT3G23080, AT3G23700, AT3G24180, AT3G24190, AT3G24780, AT3G24840, AT3G25160, AT3G25233, AT3G25240, AT3G26910,
AT3G26935, AT3G27025, AT3G27250, AT3G27360, AT3G27680, AT3G27870, AT3G28430, AT3G28590, AT3G29033, AT3G29075, AT3G29305, AT3G29310, AT3G29720, AT3G30460, AT3G31910, AT3G32896, AT3G32905, AT3G42380, AT3G45310, AT3G46020, AT3G46450, AT3G46630, AT3G46720, AT3G46904, AT3G47160,
AT3G47341, AT3G48390, AT3G49140, AT3G49310, AT3G49540, AT3G49796, AT3G50020, AT3G50650, AT3G50651, AT3G50690, AT3G50845, AT3G50850, AT3G50860, AT3G50895, AT3G51000, AT3G51200, AT3G51250, AT3G51360, AT3G51530, AT3G51540, AT3G51730, AT3G51890, AT3G51980, AT3G51990, AT3G52060,
AT3G52070, AT3G52110, AT3G52220, AT3G52230, AT3G52690, AT3G53040, AT3G53380, AT3G53390, AT3G53400, AT3G53402, AT3G53640, AT3G53650, AT3G53830, AT3G53850, AT3G54000, AT3G54130, AT3G54360, AT3G54366, AT3G54500, AT3G54625, AT3G54880, AT3G55570, AT3G55573, AT3G55840, AT3G56020,
AT3G56050, AT3G56140, AT3G56320, AT3G56330, AT3G56350, AT3G56360, AT3G56370, AT3G56570, AT3G56580, AT3G56600, AT3G57060, AT3G57540, AT3G57570, AT3G57890, AT3G57970, AT3G58140, AT3G58440, AT3G58450, AT3G58980, AT3G59052, AT3G59200, AT3G59470, AT3G59580, AT3G60200, AT3G60510,
AT3G60540, AT3G60690, AT3G61260, AT3G61290, AT3G61670, AT3G61826, AT3G61930, AT3G61960, AT3G62060, AT3G62097, AT3G62110, AT3G62260, AT3G62710, AT3G62988, AT3G63070, AT3G63340, AT3G63480, AT4G00040, AT4G00085, AT4G00090, AT4G00695, AT4G00840, AT4G00990, AT4G01130, AT4G01670,
AT4G01860, AT4G01865, AT4G01880, AT4G01883, AT4G02005, AT4G02110, AT4G02860, AT4G02940, AT4G03010, AT4G03100, AT4G03150, AT4G03340, AT4G03610, AT4G04650, AT4G05070, AT4G05071, AT4G05470, AT4G05475, AT4G05523, AT4G06688, AT4G07950, AT4G08073, AT4G08230, AT4G08240, AT4G08330,
AT4G08876, AT4G09060, AT4G09110, AT4G09432, AT4G09620, AT4G09630, AT4G09647, AT4G09750, AT4G10730, AT4G10970, AT4G11175, AT4G11320, AT4G11355, AT4G11405, AT4G11940, AT4G12130, AT4G12170, AT4G12360, AT4G12370, AT4G12432, AT4G12680, AT4G13010, AT4G13245, AT4G13400, AT4G13530,
AT4G13840, AT4G14315, AT4G14420, AT4G14490, AT4G14500, AT4G14620, AT4G14622, AT4G14720, AT4G14730, AT4G14900, AT4G15120, AT4G15470, AT4G15620, AT4G15750, AT4G16060, AT4G16155, AT4G16180, AT4G16190, AT4G16500, AT4G16510, AT4G16540, AT4G16630, AT4G16660, AT4G16745, AT4G17540,
AT4G18080, AT4G18090, AT4G18150, AT4G18220, AT4G18580, AT4G18590, AT4G18920, AT4G18940, AT4G19130, AT4G19140, AT4G19190, AT4G19480, AT4G19550, AT4G20080, AT4G20690, AT4G20700, AT4G20760, AT4G21260, AT4G21310, AT4G21926, AT4G21930, AT4G22592, AT4G22820, AT4G23620, AT4G24100,
AT4G24110, AT4G24480, AT4G24530, AT4G24920, AT4G25580, AT4G25620, AT4G25660, AT4G26450, AT4G26630, AT4G27290, AT4G27657, AT4G27840, AT4G29390, AT4G29400, AT4G29440, AT4G29590, AT4G29600, AT4G29610, AT4G29905, AT4G29950, AT4G29960, AT4G30060, AT4G30250, AT4G30490, AT4G30500,
AT4G30620, AT4G30630, AT4G30780, AT4G30830, AT4G31150, AT4G31310, AT4G31330, AT4G31340, AT4G31510, AT4G32030, AT4G32050, AT4G32285, AT4G32330, AT4G32480, AT4G32750, AT4G32760, AT4G33550, AT4G33560, AT4G33625, AT4G33905, AT4G33980, AT4G34630, AT4G34840, AT4G35130, AT4G35170,
AT4G35720, AT4G35850, AT4G36245, AT4G36600, AT4G36700, AT4G36820, AT4G37220, AT4G37240, AT4G37480, AT4G37895, AT4G38060, AT4G38401, AT4G38410, AT4G38700, AT4G38810, AT4G38940, AT4G39050, AT4G39420, AT4G39615, AT4G39700, AT4G39838, AT4G40011, AT4G40065, AT4G40070, AT4G40085,
AT59, AT5G01030, AT5G01200, AT5G01260, AT5G01390, AT5G01881, AT5G02090, AT5G02160, AT5G02220, AT5G02430, AT5G02580, AT5G02660, AT5G02811, AT5G02940, AT5G02950, AT5G02960, AT5G02970, AT5G03140, AT5G03285, AT5G03320, AT5G03905, AT5G04000, AT5G04090, AT5G05200, AT5G05210,
AT5G05220, AT5G05250, AT5G05330, AT5G05965, AT5G06220, AT5G06865, AT5G06970, AT5G06980, AT5G07090, AT5G08139, AT5G08350, AT5G09443, AT5G09800, AT5G09940, AT5G10070, AT5G10080, AT5G10190, AT5G10340, AT5G10730, AT5G10740, AT5G10745, AT5G10980, AT5G11090, AT5G11700, AT5G11870,
AT5G12940, AT5G14260, AT5G14370, AT5G14500, AT5G15190, AT5G15500, AT5G15510, AT5G15560, AT5G15910, AT5G15948, AT5G15950, AT5G16110, AT5G16120, AT5G16375, AT5G16500, AT5G16810, AT5G16990, AT5G17233, AT5G17660, AT5G17670, AT5G17750, AT5G17795, AT5G18320, AT5G18340, AT5G18450,
AT5G18460, AT5G18470, AT5G18590, AT5G18850, AT5G18910, AT5G18920, AT5G19300, AT5G19390, AT5G19930, AT5G19940, AT5G21125, AT5G21940, AT5G22190, AT5G22450, AT5G22920, AT5G23280, AT5G23350, AT5G23470, AT5G23890, AT5G24060, AT5G24130, AT5G24155, AT5G24580, AT5G24690, AT5G24810,
AT5G24820, AT5G24940, AT5G24970, AT5G24980, AT5G25070, AT5G25080, AT5G25240, AT5G25280, AT5G25550, AT5G26250, AT5G26692, AT5G27238, AT5G27460, AT5G27470, AT5G27760, AT5G27920, AT5G28060, AT5G29210, AT5G32597, AT5G33390, AT5G36210, AT5G37710, AT5G38200, AT5G38510, AT5G38520,
AT5G39240, AT5G39350, AT5G39520, AT5G39535, AT5G40290, AT5G40340, AT5G40660, AT5G40670, AT5G40855, AT5G40860, AT5G40945, AT5G41050, AT5G41060, AT5G42050, AT5G42570, AT5G42680, AT5G43540, AT5G43550, AT5G43770, AT5G43830, AT5G44060, AT5G44260, AT5G44590, AT5G44860, AT5G45630,
AT5G45660, AT5G45690, AT5G45700, AT5G45740, AT5G45745, AT5G45790, AT5G45840, AT5G46380, AT5G46390, AT5G46670, AT5G47020, AT5G47180, AT5G47190, AT5G47380, AT5G47400, AT5G47420, AT5G47550, AT5G47590, AT5G48320, AT5G48610, AT5G49138, AT5G49540, AT5G49555, AT5G49700, AT5G50136,
AT5G50140, AT5G50230, AT5G50460, AT5G51000, AT5G51010, AT5G51110, AT5G51150, AT5G51340, AT5G51830, AT5G51980, AT5G52420, AT5G52430, AT5G52950, AT5G52960, AT5G52980, AT5G52990, AT5G53050, AT5G53260, AT5G53270, AT5G53440, AT5G53490, AT5G53910, AT5G54300, AT5G54540, AT5G54760,
AT5G54970, AT5G55040, AT5G55045, AT5G55580, AT5G55660, AT5G55950, AT5G56100, AT5G56190, AT5G57100, AT5G57230, AT5G57345, AT5G57785, AT5G57790, AT5G58090, AT5G58100, AT5G58150, AT5G58160, AT5G58400, AT5G58570, AT5G58575, AT5G58620, AT5G58800, AT5G59080, AT5G59680, AT5G59740,
AT5G59960, AT5G59990, AT5G60630, AT5G61100, AT5G61190, AT5G61520, AT5G61530, AT5G61820, AT5G61830, AT5G62420, AT5G63190, AT5G63380, AT5G64170, AT5G64180, AT5G64490, AT5G64500, AT5G64505, AT5G64710, AT5G64780, AT5G64790, AT5G64850, AT5G64910, AT5G64970, AT5G64980, AT5G65120,
AT5G65130, AT5G65166, AT5G65260, AT5G65300, AT5G65440, AT5G66050, AT5G66052, AT5G66340, AT5G66480, AT5G66520, AT5G66568, AT5G66580, AT5G66650, AT5G66740, AT5G66770, AT5G66810, AT5G67140, AT5G67170, AT5G67410, ATAF1, ATATH8, ATB' BETA, ATCSA-1, ATERDJ3B, ATG8E,
ATG8G, ATH13, ATK1, AtLEA4-1, ATLP-1, ATOEP16-2, ATPC1, ATS3, AtS40-3, ATSDI1, ATSPO11-1, ATTPPA, ATZW10, AUG6, AVP1, BAG2, BAG7, BAK1, BAM1, BAM2, BAM4, BBD1, BBX10, BBX27, BBX28,
BBX29, BBX32, BCAT-2, BCE2, BGLU25, BGLU43, BGLU44, BIM2, BIP3, BMY3, BOA, BOR5, BRCA2(IV), BRCA2B, BRG2, BRG3, BRM, BRU6, BRXL4, BSK3, BT2, BT5, BTI3, BTS, BUB3.1,
BUG22, bZIP, BZIP25, c-NAD-MDH1, CAB1, CAB2, CAC1, CAD5, CAF1b, CALS1, CALS5, CAM2, CAM3, CAMBP25, Cand1, CaS, CAT2, CAT7, CBF1, CBF2, CCB3, CDF1, CDF2, CDF3, CDT1A,
CDT1B, CEJ1, CESA1, CGLD27, CH1, CID6, CIP1, CIPK12, CIPK15, CIPK16, CIPK22, ckl4, CKX5, CLC-B, CLH1, CLPP5, CLS, CLT1, CNI1, CNX1, CNX3, COL2, COL5, COR27, COR314-TM2,
COR413-PM1, COR413IM1, CP12-1, CPA, CPI1, CPK15, CPK30, CPL3, Cpn60beta3, CPR5, CPSRP54, CRF1, CRF3, CRF4, CRK41, CRL, CRR3, CRSH, CRT1a, CRT1b, CRU3, CRY3, CS26, CSD1, CSN5B,
CSP3, CSY3, CW9, CXIP4, CYCB2;3, CYCD1;1, CYCP2;1, CYCT1;2, CYP705A5, CYP71A15, CYP71B34, CYP79A4P, CYP81D4, CYP97B3, CYSA, DAA1, DAL1, DAW1, DDL, DEAR2, DER1, DFR, DGAT3, DGD1, DGK1,
DHAR3, DHDPS1, DHDPS2, DIN10, DIN4, DJ1A, DJ1B, DL1E, DMC1, DOF4.7, DREB2C, DRT112, DTA2, DUF4, DUF6, ECA4, ECIP1, ECP63, EDA6, EDA8, EDL3, EDR2, EGY2, EIF4A-2, eIF4E3,
ELF7, EMB1025, EMB2279, EMB2453, EMB2766, EMB3120, EMB3126, EMB975, EME1B, ENDO5, ENOC, ENODL11, ENODL16, ENODL7, EP3, EPC1, EPR1, EPS1, ERD10, ERD2, ERF10, ERF15, ETC1, ETFQO, ETG1,
ETP1, EX1, EXL2, EXL3, EXL4, EXLA1, EXLA2, EXPA16, EXPA2, EXPA9, FBA1, FBP, FBS1, FBS3, FBW2, FD1, FdC2, FER2, FER3, FER4, Fes1C, FH6, FHY1, FIM1, FKF1,
FLC, FMO, ftsh7, ftsh9, FUS9, FUT4, FZL, GA3OX2, GALS2, GAMMA CA3, GAPCP-1, GAPCP-2, GATA7, GATL2, GBF1, GBF2, GBF3, GBSS1, GDPD2, GDPD5, GEA6, GH3.1, GH3.3, GH9A1, GH9A3,
GH9B16, GI, GIF3, GIP1, GLN1;5, GLX1, GLYI4, GMI1, GolS10, GolS2, GolS3, GPX6, GPX8, GR1, GRF13, GRF8, GRP2, GRP2B, GSTF8, GSTL3, GSTU1, GSTU9, GSTZ2, GTE2, GTE6,
GTE7, GTE8, GTL1, GUT1, H2AXA, HA3, HAB1, HAI2, HAOX1, HAOX2, HAT2, HB17, HCEF1, HCF109, HCF136, HCF208, HCF244, HDG12, HEME1, HEME2, HGO, HHP3, HIPP21, HIRA, HIS1-3,
HIT3, HMGA, HMGB3, HMGB5, HMGB6, HON4, HON5, HPR, HRD, HSA32, HSF3, HSFA1E, HSFA3, HSL1, HTA12, HTA7, HTA8, HTB11, HTB9, HUB2, HVA22B, HVA22K, HY2, IAA30, IBR5,
IDD1, IDH-V, IKU1, IMD2, IMK2, IMPA-6, IMPA-9, IPK1, iqd32, IQD5, IRX14, IWS1, JAC1, KAI2, KAT2, KCO5, KICP-02, KIN10, KIN11, KIN2, KINESIN-12B, KLCR2, KNAT4, KNU, KUP3,
LBD1, LBD41, LCV2, LDOX, LEA14, LEA4-5, LEA7, LFY, LHB1B1, LHB1B2, LHCA1, Lhca5, Lhca6, LHCB2.2, LHCB2.3, LHCB5, LHCB6, LHY, LON2, LPPgamma, LSF1, LTI30, LTO1, MAF3, MAN7,
MAPKKK14, MAPKKK16, MAPKKK17, MAPKKK18, MBD7, MC4, MCC1, MCCA, MDAR1, MEB2, MEE31, MEE62, MEF20, MGH3, MGP3, MGT7, MIOX1, MIOX2, MIOX4, MIPS1, MIPS2, MIR158a, MIR159a, MIR165a, MIR167c,
MIR172b, MIR777, MIR825, MIR867, MKK10, MPK15, MPK20, MPK5, MRH1, MRL1, MRL7-L, MS5, MSH4, MSL2, MSRB1, MT1A, MT2B, MTHSC70-2, MTP11, MUR3, MYB105, MYB107, MYB12, MYB122, MYB3R-3,
MYB61, MYB77, NAC012, NAC019, NAC032, NAC047, NAC062, NAC076, NAC089, NAC096, NAC102, NAC2, NAC3, NAD-ME2, NADP-ME3, NAGK, NDB3, NDF5, NdhL, NET2C, NET3A, NF-YA1, NF-YB5, NF-YC9, NFD4,
NHD1, NHX3, NMD3, NOL, NPL41, NPR3, NPY3, NQR, NRAMP4, NTL8, NTMC2T2.1, NTMC2T6.2, NUDT16, NUDT2, NYC1, OCT3, OLEO1, OPT3, ORG1, ORP1C, OTLD1, OTP81, OXS2, p24beta2, p24delta5,
P58IPK, PAA2, PABN1, PANK1, PAO2, PAO3, PAP16, PAP24, PAS2, PCL1, PDC2, PDIL1-3, PDIL1-6, PDIL2-2, PDS1, PDV1, PEN3, PERK14, PETE1, PEX11D, PEX12, PEX13, PEX22, PFI, PFK2,
PGIP2, PGP1, PGR5-LIKE A, PHB1, PHO2, PHS1, PHT4;2, PI4K GAMMA 4, PI4K GAMMA 7, PID, PIF4, PIMT2, PIN4, PIP5K6, PIRL9, PLP3a, PLPB, PMAT1, PMEPCRF, PMSR4, PNC2, PnsL2, POD1, POP2, POR C,
PP2-A15, PPa2, PPD1, PRA1.A3, PRK, PRN, PROPEP1, PRR3, PRR5, PRR7, PRR9, PRS2, PSAE-1, PSAE-2, PSAG, PSAH-1, PSAH2, PSAL, PSAN, PSB27, PSB28, PSB29, PSBO1, PSBO2, PSBP-1,
PSBP-2, PSBQ-2, PSBQA, PSBR, PSBTN, PSBX, PSI-P, PSY1, PTAC16, PTAC3, PTF1, PUB19, PUB29, PUB9, PUM18, PYE, PYL7, PYRB, QQS, RAB18, RAB1A, RAB1C, RAB28, RABA1c, RABA2b,
RABA2c, RABA4a, RABG3E, RAD23C, RALFL21, RBCS3B, RBL, RBOHB, RD20, RDM1, REN1, RGF6, RHL2, RIBA2, RIBA3, RING, RKP, RLP1, RLP14, RLP16, RMA2, ROPGEF6, RPA70C, RPC14, RPL23AA,
RPL27, RPL3P, RPN12b, RPS15AD, RPS2, RSH3, RTFL6, RTNLB13, RUG2, RUP1, RVE1, RVE2, SAC8, SAG20, SAH7, SAMTL, SAR1B, SARA1A, SBE2.1, SBH1, SBP1, SBPASE, scpl1, scpl17, SCPL49,
SCRL1, SD3, SDC, SDF2, SDG11, SDG14, SDG21, SDH2-3, SDR3, SEC22, SEN1, SEX4, SFH12, SGR2, SHD, SHL1, SIG4, SIP1, SIP2, SIP4, SIRANBP, SK20, SK21, SKIP1, SKIP6,
SKP2B, SLK2, smB, SmD3, SMO1-2, SNOR37-2, SNRK2.3, SNRK2.7, SOL1, SPD1, SPHK1, SPHK2, SPPA, SPPL2, SPS3F, SQE6, SQS1, SRF2, SRF3, SRG3, SRPK4, SS1, SS3, SSP4b, SSP5,
STE1, STP14, STR18, STV1, STY17, STY46, STY8, SUC5, SULTR1;2, SWEET10, SWI1, SWP, SYN2, SYP73, TAF14, TAT7, TBL19, TBL27, TBL36, TBP1, TBP2, TET14, TET2, TET3, TGA3,
TH1, THH1, THIC, TIC, Tic22-III, Tic62, TIL, TIM10, TIM17-1, TIN1, TIR1, TKL, TLP-3, TMAC2, TOC1, TOC132, TOM2A, TOM3, TPC1, TPPF, TPPG, TPPH, TRE1, TRFL3, TRFL6,
TRM34, TRM5, TROL, TRP1, TRX-M4, TSPO, TTG2, TTL, TUB7, TZP, U3D, UBC16, UBC18, UBC32, UCP3, UGE1, UGP1, UGT73B4, UGT75B1, UGT84A2, UGT85A3, UKL3, UMAMIT11, UMAMIT2, UMAMIT9,
UNE11, UNE18, UNE5, UP6, UTR3, UVR3, UXS3, VAB1, VAMP712, VHP2;2, VPS46.2, VPS54, VRN5, VTI1B, WAKL4, WNK3, WNK6, WOX5, WRKY35, WRKY47, WRKY51, WRKY54, WRKY8, XERO1, XIK,
XRCC4, XT2, XTH6, XTH9, YCF37, YLMG2, YSL5, YSL6, YUC8, ZFHD1, ZFWD1, ZIF1, ZIFL2, ZIP7, ZKT

Family: bZIP
Product: basic leucine-zipper 48
GEO sample: GSM1925802
